hydrolase activity, acting on acid anhydrides, catalyzing transmembrane movement of substances (GO:0016820)
Drosophila melanogaster, FlyEnrichr library GO Molecular Function 2018

Set type: genes annotated to a Gene Ontology molecular function

Genes (40):
ABCB7, Atet, bw, Cftr, CG10505, CG11069, CG11898, CG1494, CG17646, CG1801, CG1824, CG31121, CG31213, CG3156, CG3164, CG31689, CG31792, CG31793, CG32091, CG42816, CG43672, CG4822, CG5853, CG6052, CG7627,
CG7806, CG8908, CG9270, CG9663, CG9664, E23, Hmt-1, l(2)03659, ldd, MRP, Mrp4, Mrp5, st, Sur, w
